# voltage-gated chloride channel activity

Organism: Drosophila melanogaster
Source: Gene Ontology annotations
Aspect: molecular function
Evidence codes: IBA biological aspect of ancestor; IDA direct assay

Enables the transmembrane transfer of a chloride ion by a voltage-gated channel. A voltage-gated channel is a channel whose open state is dependent on the voltage across the membrane in which it is embedded.

Genes annotated directly (2):
- ClC-a (Chloride channel-a): enables, IBA
- subdued (subdued): enables, IDA PMID:24192034

Identifier: GO:0005247
Synonyms: voltage gated chloride channel activity; voltage-dependent chloride channel activity
Parent terms: is a chloride channel activity; is a voltage-gated monoatomic anion channel activity
